Liver replaced by transplant
Homo sapiens, Enrichr library PheWeb 2019

Set type: genes mapped to variants associated with a trait
Resource: http://pheweb.sph.umich.edu/

Genes (14):
- AL117190.3
- CSMD2 (CUB and Sushi multiple domains 2)
- DIAPH3 (diaphanous related formin 3)
- FAM181A (family with sequence similarity 181 member A)
- FGF14 (fibroblast growth factor 14)
- HEBP2 (heme binding protein 2)
- MAGI2 (membrane associated guanylate kinase, WW and PDZ domain containing 2)
- PIK3R4 (phosphoinositide-3-kinase regulatory subunit 4)
- PPP4R4 (protein phosphatase 4 regulatory subunit 4)
- RP11-192H23.4
- SERPINA1 (serpin family A member 1)
- SERPINA10 (serpin family A member 10)
- SLC13A2 (solute carrier family 13 member 2)
- UBL3 (ubiquitin like 3)
